Organism: Pseudomonas aeruginosa PAO1
Source: Gene Ontology annotations
Aspect: molecular function
Evidence codes: IBA biological aspect of ancestor; IEA electronic annotation

Genes annotated directly (1):
- lysC (aspartokinase): enables, IEA; IBA

GO term: aspartate kinase activity
Catalysis of the reaction: L-aspartate + ATP = 4-phospho-L-aspartate + ADP + H+.
Identifier: GO:0004072
Parent terms: is a phosphotransferase activity, carboxyl group as acceptor; is a amino acid kinase activity
